# bBAF complex

Organism: Homo sapiens
Source: Harmonizome dataset GO Cellular Component Annotations 2025
Set type: cellular component
Association: gene-cellular component associations from curated gene annotations
Measurement: association by literature curation

Genes (10):
ARID1B, SMARCB1, SMARCE1, ACTL6B, SMARCD2, SMARCA4, SMARCA2, POTEF, SMARCC2, ARID1A

Link: http://amigo.geneontology.org/amigo/term/GO:0140092
